# negative regulation of peptidyl-tyrosine phosphorylation (GO:0050732)

Organism: Homo sapiens
Source: miEAA, GO Annotations indirect mature

microRNAs (145):
- hsa-let-7a-3p
- hsa-let-7b-3p
- hsa-let-7f-1-3p
- hsa-miR-1-3p
- hsa-miR-10a-5p
- hsa-miR-10b-5p
- hsa-miR-1225-3p
- hsa-miR-1225-5p
- hsa-miR-124-3p
- hsa-miR-1249-5p
- hsa-miR-1260b
- hsa-miR-127-3p
- hsa-miR-1277-5p
- hsa-miR-129-5p
- hsa-miR-1305
- hsa-miR-132-3p
- hsa-miR-1343-5p
- hsa-miR-146a-5p
- hsa-miR-146b-5p
- hsa-miR-149-5p
- hsa-miR-15a-5p
- hsa-miR-15b-5p
- hsa-miR-16-5p
- hsa-miR-181a-5p
- hsa-miR-181b-5p
- hsa-miR-181c-5p
- hsa-miR-181d-5p
- hsa-miR-186-5p
- hsa-miR-190a-3p
- hsa-miR-1914-3p
- hsa-miR-192-5p
- hsa-miR-195-5p
- hsa-miR-200c-3p
- hsa-miR-206
- hsa-miR-21-5p
- hsa-miR-211-3p
- hsa-miR-214-3p
- hsa-miR-215-5p
- hsa-miR-218-5p
- hsa-miR-23b-3p
- hsa-miR-25-3p
- hsa-miR-25-5p
- hsa-miR-26a-1-3p
- hsa-miR-26a-5p
- hsa-miR-26b-5p
- hsa-miR-27a-3p
- hsa-miR-27a-5p
- hsa-miR-29a-3p
- hsa-miR-300
- hsa-miR-3127-5p
- hsa-miR-3150a-3p
- hsa-miR-3175
- hsa-miR-328-3p
- hsa-miR-328-5p
- hsa-miR-335-5p
- hsa-miR-361-3p
- hsa-miR-3616-5p
- hsa-miR-3662
- hsa-miR-3679-3p
- hsa-miR-369-3p
- hsa-miR-374a-5p
- hsa-miR-374b-5p
- hsa-miR-381-3p
- hsa-miR-3918
- hsa-miR-3924
- hsa-miR-3973
- hsa-miR-410-3p
- hsa-miR-4268
- hsa-miR-4270
- hsa-miR-4286
- hsa-miR-4292
- hsa-miR-4301
- hsa-miR-4441
- hsa-miR-4447
- hsa-miR-4448
- hsa-miR-4472
- hsa-miR-4525
- hsa-miR-4649-3p
- hsa-miR-4666a-3p
- hsa-miR-4667-5p
- hsa-miR-4700-5p
- hsa-miR-4795-5p
- hsa-miR-4796-5p
- hsa-miR-484
- hsa-miR-486-3p
- hsa-miR-5010-5p
- hsa-miR-5011-5p
- hsa-miR-504-5p
- hsa-miR-5088-5p
- hsa-miR-5194
- hsa-miR-520d-5p
- hsa-miR-520g-3p
- hsa-miR-520h
- hsa-miR-524-5p
- hsa-miR-548ac
- hsa-miR-548ae-3p
- hsa-miR-548ah-3p
- hsa-miR-548aj-3p
- hsa-miR-548am-3p
- hsa-miR-548aq-3p
- hsa-miR-548bb-3p
- hsa-miR-548d-3p
- hsa-miR-548h-3p
- hsa-miR-548j-3p
- hsa-miR-548x-3p
- hsa-miR-548z
- hsa-miR-5681a
- hsa-miR-5692b
- hsa-miR-5692c
- hsa-miR-573
- hsa-miR-582-3p
- hsa-miR-6134
- hsa-miR-615-3p
- hsa-miR-6515-5p
- hsa-miR-654-3p
- hsa-miR-6731-5p
- hsa-miR-6738-5p
- hsa-miR-6754-5p
- hsa-miR-6760-5p
- hsa-miR-6763-5p
- hsa-miR-6772-3p
- hsa-miR-6782-5p
- hsa-miR-6791-5p
- hsa-miR-6795-5p
- hsa-miR-6797-5p
- hsa-miR-6825-5p
- hsa-miR-6852-5p
- hsa-miR-6856-3p
- hsa-miR-6878-5p
- hsa-miR-6885-5p
- hsa-miR-6887-5p
- hsa-miR-7-5p
- hsa-miR-7109-5p
- hsa-miR-7153-5p
- hsa-miR-7156-3p
- hsa-miR-744-5p
- hsa-miR-7844-5p
- hsa-miR-7847-3p
- hsa-miR-7849-3p
- hsa-miR-8085
- hsa-miR-8089
- hsa-miR-92a-2-5p
- hsa-miR-93-3p
- hsa-miR-939-5p
- hsa-miR-98-3p
